Organism: Macaca mulatta
Source: Gene Ontology annotations
Aspect: biological process
Evidence codes: IBA biological aspect of ancestor; IEA electronic annotation

Genes annotated directly (2):
- BMP10 (bone morphogenetic protein 10): involved in, IEA
- LMCD1 (LIM and cysteine rich domains 1): involved in, IEA; IBA

Further genes annotated to more specific terms (20):
RGS2, PDE9A, NOTCH1, TWF1, MEF2A, P2RX4, EDN1, ADRA1B, TNFRSF1A, ADRA1A, GATA5, LMNA, SLC9A1, TRPC3, CAV3, IGF1, ROCK1, HAND2, MTPN, ATP2B4

GO term: regulation of cardiac muscle hypertrophy
Any process that modulates the rate, frequency or extent of the enlargement or overgrowth of all or part of the heart due to an increase in size (not length) of individual cardiac muscle fibers, without cell division.
Identifier: GO:0010611
Parent terms: is a regulation of muscle hypertrophy; is a regulation of muscle adaptation
Regulates: regulates cardiac muscle hypertrophy
Child terms with annotated genes: positive regulation of cardiac muscle hypertrophy (13); negative regulation of cardiac muscle hypertrophy (9); regulation of cardiac muscle hypertrophy in response to stress (4)
